Organism: Mus musculus
Source: miEAA, GO Annotations indirect mature

microRNAs (3):
mmu-let-7b-5p, mmu-miR-15a-5p, mmu-miR-340-5p

microRNA set: monosaccharide transmembrane transporter activity (GO:0015145)
